KRTAP13-1 (Homo sapiens): relations recorded in MSigDB transcription factor motif sets

KRTAP13-1 has its expression controlled by MEF2A; POU1F1; RELA.